Gene list: THO complex
Species: Homo sapiens
Database: Harmonizome dataset CORUM Protein Complexes
Description: The THO complex is a nuclear complex that is required for transcription elongation through genes containing tandemly repeated DNA sequences. The THO complex is also part of the TREX (TRanscription EXport) complex that is involved in coupling transcription to export of mRNAs to the cytoplasm. In S. cerevisiae, it is composed of four subunits: Hpr1p, Tho2p, Thp1p, and Mft1p, while the human complex is composed of 7 subunits. (Gene Ontology, GO_0000347)
Link: http://mips.helmholtz-muenchen.de/genre/proj/corum/complexdetails.html?id=774
Set type: protein complex
Association: protein-protein complex associations from curated complexes
Measurement: association by literature curation

Genes (5):
THOC6, THOC1, THOC7, THOC2, THOC5
